Transcription factor: ZNF644 (zinc finger protein 644)
Species: Homo sapiens
Database: ChEA3 tissue library, brain
Content: genes co-expressed with the factor in samples of this tissue

Co-expressed genes (300):
C6orf62, ORC4, REV3L, CSNK1A1, ZSCAN30, ZNF124, LDHAL6CP, HTN1, TECRL, TCF4, SNRPGP10, SRSF6, SEPTIN7, CHD9, FGD4, EIF4E, WTAP, STMN1, PARP15, MARCKS, ASTN2, ZNF451, LCLAT1, AP002962.1, TMEM33,
RP11-153M7.3, SFT2D2, RP11-572P18.1, PPP1CB, CYSLTR1, MORF4L1, MORC4, ETNK1, RP11-749H20.3, SLC35F1, UBA6, ANKRD10, ZNF292, GNAI3, CALM2, ZNF518B, BNIP2, REXO1L1P, PPP1R12A, ZNF638, MRPL42, TIGD1, CEP350, ZNF562, CDC42BPA,
DMTF1, DCLRE1C, UBE2W, ATRX, RIMKLB, FAM171B, FRYL, NHSL1, RDH16, RO60, EYS, KMT2C, PPIP5K2, BAZ2B, PUS7L, TASOR, PCMTD1, AKR1B15, TMEM182, SUGT1, KLHL28, RP11-453N18.1, FRK, DPYSL2, TCF12,
POTEC, LRP6, ARHGAP15, CCDC66, TLK1, CHD1, RC3H2, BNIP3L, RIF1, TRAPPC3L, SAR1A, THOC2, NXNL2, ASB3, CAPZA1, MIPOL1, SLC30A7, CFAP69, NUP155, ABCC9, ARID2, OCLN, TRIP11, RPAP2, N4BP2L2,
HAT1, OPHN1, TFPI, BRS3, WDPCP, BIRC6, ZFYVE16, IGDCC4, SUB1, TBL1XR1, PAFAH1B2, FAM241A, BAG4, RAD21, PRKD3, MMS22L, TMEM41B, SOX4, WNK3, MAP3K1, CCND2, SRGAP2C, CEP162, KANSL1L, CAPZA2,
RFTN2, PATE4, ZMYM2, DDX5, ITGB8, PTEN, SRSF3, ZNF286A, CACUL1, TRPM7, JMJD1C, THUMPD1, EFHC1, AC092646.2, LINC02898, PHIP, ZBTB1, PAPOLA, SRGAP2B, ZC3H11D, ZNF140, TMEM212, PDCD10, PPP2R5E, MCOLN3,
SDCBP, ABCA1, ARHGAP5, UGGT2, FAM76A, LDHB, RP11-526A4.1, ACSM2B, ALG10B, AEBP2, MAPK1IP1L, MIB1, KCNE4, MCTP2, RP11-460G11.2, TOR1AIP2, ARF6, CLN5, SCART1, ANKRD20A19P, ALPK1, SNX13, PDS5B, ARID4A, PSMA2,
RBPJ, EPPIN, OSBPL9, FSIP2, AQR, CLK1, FER, NFIA, AL023806.1, TAOK1, RP4-635E18.9, ATP10B, HTRA4, TSC22D2, ZNF271P, ANKRD36C, ZNF518A, CHP1, DCP2, TPH2, BCLAF1, SESN3, CTD-2554C21.2, TEX35, CRBN,
DCUN1D1, EIF4B, SLC39A9, CCNT1, UTY, EFCAB6, RFX3, ORC3, SEC22B, C9orf72, AGO3, LCORL, DCUN1D4, ACSM2A, C3orf70, SALL3, PCMTD2, IBTK, TADA1, CCDC88A, ERGIC2, DDX6, FCRL5, DYNAP, RP11-203I2.2,
GLCCI1, SPATA6L, HTN3, ENAH, BLOC1S6, CREB5, SSR1, TCAF2, ANKRD36BP2, MDM4, NEMF, LCOR, MPHOSPH9, DELEC1, WSB1, FNIP1, VTA1, PCM1, SBNO1, RBM15, TIA1, C18orf54, INO80D, AKAP13, TMEM263,
MRE11, CBX5, BMPR1A, SSBP2, TET2, POLK, SHISA9, ROBO2, ZNF471, HAUS6, ASB4, PIGK, PGAP1, MORF4L2, APOL4, SULT1B1, DDX3X, HELB, BZW1, PPP6R3, HMGCS1, FMO5, RP11-98J23.2, BEST3, CEP170,
MED13, PDIK1L, DNAJC16, OGA, GPBP1, ZNF780A, ESCO1, GALR1, JAKMIP2, XAF1, INTU, MGA, DYNC2H1, PTAR1, MMP16, RP11-484L7.2, ZBTB44, KRT8P24, CCDC90B, ATP9B, PPP1R9A, USP34, RPL31P58, SAR1B, ANKRD12
